protein phosphatase binding
Homo sapiens, miEAA, miRPathDB GO Molecular function mature

microRNAs (26):
hsa-miR-125a-5p, hsa-miR-125b-5p, hsa-miR-126-3p, hsa-miR-130b-3p, hsa-miR-135a-5p, hsa-miR-138-5p, hsa-miR-148a-3p, hsa-miR-155-5p, hsa-miR-15a-5p, hsa-miR-17-5p, hsa-miR-184, hsa-miR-196b-5p, hsa-miR-200a-3p, hsa-miR-206, hsa-miR-21-5p, hsa-miR-218-5p, hsa-miR-22-3p, hsa-miR-221-3p, hsa-miR-223-3p, hsa-miR-27a-3p, hsa-miR-30a-5p, hsa-miR-34a-5p, hsa-miR-3928-3p, hsa-miR-451a, hsa-miR-5702,
hsa-miR-6165
